Organism: Danio rerio
Source: Gene Ontology annotations
Aspect: cellular component
Evidence codes: IEA electronic annotation

Genes annotated directly (1):
- lama5 (laminin subunit alpha 5): part of, IEA

GO term: laminin-511 trimer
A laminin complex composed of alpha5, beta1 and gamma1 polypeptide chains.
Identifier: GO:0043259
Synonyms: laminin-10 complex; laminin-511 complex
Parent terms: is a laminin trimer
